inclusion body myopathy with Paget disease of bone and frontotemporal dementia
Saccharomyces cerevisiae S288C, Alliance of Genome Resources disease annotations

A syndrome that is characterized by progressive proximal muscle weakness, steolytic bone lesions consistent with Paget disease, and frontotemporal dementia and has material basis in mutation in the valosin containing protein.

Identifier: DOID:0050881
Synonyms: IBMPFD; INCLUSION BODY MYOPATHY WITH EARLY-ONSET PAGET DISEASE AND FRONTOTEMPORAL DEMENTIA; inclusion body myopathy with early-onset Paget disease of bone and-or frontotemporal dementia; inclusion body myopathy with Paget's disease of bone and frontotemporal dementia; Inclusion Body Myopathy with Paget Disease of Bone and-or Frontotemporal Dementia; Lower Motor Neuron Degeneration With Paget-Like Bone Disease
Parent terms: is a limb-girdle muscular dystrophy; is a syndrome; is a inclusion body myositis; is a Paget disease of bone; is a frontotemporal dementia
Child terms with annotated genes: inclusion body myopathy with early-onset Paget disease of bone with or without frontotemporal dementia 2 (1); inclusion body myopathy with early-onset Paget disease of bone with or without frontotemporal dementia 1 (1); inclusion body myopathy with early-onset Paget disease of bone with or without frontotemporal dementia 3 (2)
Evidence codes: IEA electronic annotation; ISS sequence or structural similarity

Associated genes (3):
- NOP13 (Nop13p): implicated via orthology, IEA based on HNRNPA1 (Hsa), HNRNPA2B1 (Hsa)
- CDC48 (AAA family ATPase CDC48): implicated via orthology, IEA based on TER94 (Dme), VCP (Hsa), Vcp (Mmu) | implicated, ISS based on VCP (Hsa) PMID:22728077; ISS based on VCP (Hsa) PMID:20519548
- RPT6 (proteasome regulatory particle base subunit RPT6): implicated, ISS based on VCP (Hsa) PMID:28542158

Further genes annotated to more specific terms (1):
HRP1
